GO term: maintenance of animal organ identity
Species: Sus scrofa
Database: Gene Ontology annotations
Description: The process in which the identity of an animal organ is maintained. Identity is considered to be the aggregate of characteristics by which a structure is recognized.
Identifier: GO:0048496
Parent terms: is a negative regulation of cell differentiation; part of animal organ development
Aspect: biological process
Evidence codes: IEA electronic annotation

Genes annotated directly: involved in, IEA (4):
- ADGRV1 (adhesion G protein-coupled receptor V1)
- IQCB1 (IQ motif containing B1)
- NPHP3 (nephrocystin 3)
- PKP2 (plakophilin 2)
